Factor: Ibf1 (Q9VHG5)
Species: Drosophila melanogaster
Database: GTRD 18.06
Method: at least one ChIP-seq meta-cluster of the factor in the promoter, -1000 to +100 bp from the transcription start site

Bound genes (2131):
14-3-3epsilon Abd-B Abl Abp1 Acadvl Acbp3 achi acs Acsl Acsx1R Acsx2 Act42A Actbeta Actn3 ACXD Acyp Acyp2 Adar Afg3l2 AGO3 Agpat1 Agpat3 Agpat4 Agps agt
AIMP1 ais Ak6 Akt Ald1 Aldh Aldh-III Alg1 Alg3 alien Alms1a alph alpha-Est10 alpha-Man-Ia alpha-Man-IIb alphaKap4 alphaTub84B alt AMPdeam Amph ana Ance Ankle2 anne Anp
Apc Apl Appl Aprt Aps Archease Arf4 Argk1 Argk2 Argp ari-1 Arl4 Arms Arp1 Arp5 Arpc3B Arpc4 arr Art4 Arts Asator asl AsnRS-m ASPP asrij
asRNA:ASTR asRNA:CR43467 asRNA:CR43809 asRNA:CR44179 asRNA:CR44367 asRNA:CR44431 asRNA:CR44512 asRNA:CR44653 asRNA:CR44724 asRNA:CR44843 asRNA:CR44961 asRNA:CR44969 asRNA:CR45141 asRNA:CR45175 asRNA:CR45264 asRNA:CR45468 asRNA:CR45481 asRNA:CR45789 asRNA:CR45806 asRNA:CR45874 asRNA:CR45891 asRNA:CR46005 asRNA:CR46067 asRNA:CR46082 asRNA:CR46139
Ass AstC Atac2 Atac3 Atg16 Atg18b Atg3 Atg4b Atg8a atms Atox1 ATP6AP2 Atpalpha ATPCL ATPsynC ATPsynF aus ave Axn baf Baldspot bam bark bbc bbx
bcd beat-Ia beat-IIIc ben bero Best2 betaCOP betaGlu betaTub97EF BG642312 bgcn BHD BI-1 bic BicC BicD Bicra blot blw Bmcp BOD1 boi bol Boot BORCS7
BoYb brn bsf BTBD9 bug BuGZ bun bwa Bx c(3)G c11.1 CaBP1 Caf1-180 CAHbeta CalpA Cals Cam CaMKII Camp Cap-G Caper Capr caps capu Cbl
Cbs Ccdc114 CCHa1-R CCT4 CCT5 CCT8 CD98hc Cda5 Cdc14 Cdc27 Cdc2rk Cdc7 Cdk4 ced-6 CenG1A cerv Cftr CG10011 CG10026 CG10038 CG10077 CG10126 CG10137 CG10171 CG10177
CG10185 CG10232 CG10254 CG10283 CG10332 CG10333 CG10340 CG10417 CG10433 CG10445 CG10494 CG10512 CG10565 CG10600 CG10602 CG10737 CG10931 CG10936 CG10939 CG10947 CG10959 CG11030 CG11044 CG11050 CG11123
CG11263 CG11360 CG11398 CG11413 CG11444 CG11523 CG11583 CG11586 CG11596 CG11608 CG11617 CG11714 CG11756 CG11815 CG11828 CG11882 CG11885 CG11906 CG11964 CG11983 CG11986 CG12054 CG12056 CG12061 CG12065
CG12075 CG12112 CG12159 CG12219 CG12236 CG12316 CG1239 CG12395 CG12520 CG12531 CG12535 CG12547 CG12617 CG12702 CG12849 CG12851 CG12868 CG12920 CG12974 CG12986 CG12991 CG13001 CG13086 CG13096 CG13124
CG13151 CG1316 CG13168 CG13170 CG13192 CG13216 CG13248 CG13284 CG13293 CG13312 CG13326 CG13334 CG13339 CG13365 CG13373 CG13380 CG13430 CG13445 CG13484 CG13501 CG13531 CG1354 CG13599 CG13603 CG13689
CG13690 CG13692 CG13707 CG13893 CG13896 CG13912 CG13917 CG13937 CG13949 CG13955 CG13996 CG14135 CG1416 CG14186 CG14187 CG14196 CG14210 CG14252 CG14285 CG14286 CG14292 CG14321 CG14355 CG14400 CG14401
CG14408 CG14411 CG14414 CG14435 CG14451 CG14545 CG14561 CG14609 CG14613 CG14618 CG14621 CG1468 CG14683 CG14762 CG14764 CG14767 CG14795 CG14829 CG14852 CG14860 CG14893 CG14903 CG1492 CG14932 CG14966
CG14990 CG15024 CG15025 CG15084 CG15120 CG15160 CG15196 CG15213 CG15279 CG15306 CG1532 CG15390 CG15435 CG1544 CG15456 CG15465 CG15517 CG15536 CG15544 CG15653 CG15715 CG15742 CG1575 CG1607 CG1648
CG16700 CG16736 CG1677 CG16790 CG16888 CG16903 CG16952 CG17145 CG17207 CG17230 CG17292 CG17327 CG17364 CG17375 CG1738 CG17544 CG17562 CG17574 CG17575 CG17598 CG17600 CG17612 CG17625 CG17681 CG17683
CG17734 CG17746 CG17760 CG17855 CG18011 CG18081 CG1812 CG18259 CG18343 CG18418 CG1847 CG18508 CG18528 CG18661 CG1943 CG1951 CG1998 CG2003 CG2006 CG2059 CG2063 CG2082 CG2162 CG2201 CG2225
CG2246 CG2321 CG2691 CG2736 CG2790 CG2812 CG2906 CG2909 CG2921 CG2924 CG2964 CG2993 CG30010 CG30022 CG30076 CG3009 CG30094 CG30103 CG30120 CG30289 CG30291 CG30349 CG3038 CG30380 CG30389
CG30392 CG3040 CG30440 CG3085 CG31021 CG31036 CG3104 CG31041 CG31075 CG31098 CG31229 CG31279 CG31337 CG31342 CG31523 CG31612 CG3163 CG31637 CG31678 CG31689 CG31798 CG31810 CG31928 CG31997 CG32024
CG32061 CG32071 CG32104 CG32107 CG32161 CG32187 CG32195 CG32196 CG3226 CG32262 CG32263 CG32301 CG32365 CG32373 CG32409 CG32440 CG32473 CG32486 CG32500 CG3253 CG32536 CG32537 CG32554 CG32573 CG32647
CG32695 CG32700 CG32767 CG32812 CG3294 CG3301 CG33017 CG33062 CG33080 CG33093 CG33095 CG33096 CG33099 CG33111 CG33177 CG33203 CG33235 CG33269 CG33270 CG33272 CG33298 CG33307 CG3335 CG33453 CG33465
CG3358 CG33626 CG33632 CG33644 CG33645 CG33770 CG33775 CG33792 CG33958 CG34002 CG34005 CG34033 CG34039 CG34054 CG3408 CG34132 CG34133 CG34174 CG34244 CG34253 CG34308 CG34345 CG3436 CG34457 CG3529
CG3548 CG3556 CG3594 CG3603 CG3609 CG3626 CG3638 CG3662 CG3698 CG3726 CG3739 CG3748 CG3808 CG3847 CG4022 CG4041 CG4049 CG4074 CG4101 CG4174 CG4186 CG42259 CG42260 CG42268 CG42336
CG42353 CG42375 CG42379 CG4238 CG42380 CG42381 CG42445 CG42495 CG42500 CG42512 CG42534 CG42554 CG4259 CG42637 CG42674 CG42680 CG4269 CG42690 CG42694 CG42700 CG42709 CG42711 CG42714 CG42788 CG42806
CG42832 CG42833 CG4293 CG43072 CG43155 CG43181 CG43195 CG43229 CG43316 CG43348 CG4364 CG43737 CG43844 CG43886 CG43919 CG43954 CG4404 CG44088 CG44194 CG4459 CG4476 CG44774 CG4502 CG45049 CG45060
CG45067 CG45084 CG45086 CG45545 CG4594 CG4622 CG46307 CG46311 CG46312 CG4678 CG4822 CG4839 CG4853 CG4860 CG4927 CG4953 CG4970 CG4991 CG5001 CG5004 CG5065 CG5087 CG5131 CG5149 CG5160
CG5174 CG5180 CG5214 CG5273 CG5276 CG5346 CG5445 CG5498 CG5535 CG5674 CG5676 CG5681 CG5721 CG5758 CG5767 CG5790 CG5805 CG5808 CG5823 CG5850 CG5877 CG5886 CG5902 CG5913 CG5916
CG5937 CG5973 CG5989 CG6005 CG6023 CG6040 CG6051 CG6073 CG6094 CG6106 CG6153 CG6154 CG6195 CG6230 CG6271 CG6282 CG6293 CG6345 CG6421 CG6426 CG6428 CG6429 CG6465 CG6470 CG6479
CG6602 CG6621 CG6693 CG6701 CG6788 CG6878 CG6885 CG6933 CG6961 CG6966 CG6983 CG7011 CG7025 CG7029 CG7101 CG7120 CG7137 CG7156 CG7208 CG7227 CG7367 CG7408 CG7457 CG7460 CG7509
CG7518 CG7523 CG7546 CG7650 CG7655 CG7685 CG7692 CG7707 CG7745 CG7755 CG7785 CG7824 CG7857 CG7872 CG7881 CG7906 CG7950 CG7987 CG8010 CG8087 CG8173 CG8176 CG8197 CG8249 CG8298
CG8306 CG8326 CG8349 CG8366 CG8389 CG8441 CG8478 CG8490 CG8531 CG8569 CG8613 CG8620 CG8635 CG8661 CG8675 CG8677 CG8765 CG8785 CG8818 CG8838 CG8858 CG8861 CG8915 CG8927 CG9018
CG9030 CG9044 CG9068 CG9098 CG9107 CG9205 CG9286 CG9288 CG9304 CG9328 CG9344 CG9380 CG9393 CG9399 CG9449 CG9485 CG9609 CG9626 CG9674 CG9737 CG9775 CG9853 CG9902 CG9920 CG9948
CG9988 cGlr2 chas chb Chc Chchd3 Chd3 CheB93a CheB93b cher chic chif Chmp1 chn cib cic cindr Cip4 Ciz1 CkIalpha CkIIalpha CkIIalpha-i3 Cks30A Claspin CLIP-190
clu Cluap1 cnc cno Cnx99A Cog6 comt Coq2 corn coro cos COX5B COX7AL2 Cp7Fc cpa cpo Cpr Cpr47Ee Cpr67Fb CR18217 CR33318 CR33319 CR40354 CR43142 CR43670
CR44079 CR44906 CR45033 CrebB crm crp Crtc CSN1b CSN6 CSN8 Csp csw cta CTCF CtsK1 cu Cul1 Cul2 CycB CycT CYLD Cyp12b2 cyp33 Cyp40 Cyp4e2
Cyp6a16 Cypl CysRS D1 DAAM Dab dachs dap Dbp80 dbr dco Dcps DCTN5-p25 defl Den1 Dera Desat1 Df31 Dg dgrn Dh44 Dhc36C Dhdds DhpD Dhpr
Dhx15 dia Diap1 Diap2 dimm DIP-iota DIP1 Dis3 dlg1 Dlg5 Dlic dmpd dmrt93B dmt dnc dnt Doa dob dod dos DPCoAC Dph2 Dph4 Dpm1 Dpm3
dpr18 dpr2 dpr20 Dpy-30L1 Drak dre4 drn Drp1 Dsp1 Duba DUBAI Dus1 dx Dyb Dyrk2 E(bx) e(y)3 Eaf Eaf6 eag Eb1 ebd2 ebo ec Echs1
eco EcR Edem1 Edg84A EDTP eEF1alpha1 eEF1delta eEF2 Egfr Egfrap egg Eglp1 Eglp4 egr Eh Ehbp1 eIF3c eIF3d1 eIF3f1 eIF3k eIF4A eIF4E6 eIF4G2 eIF5 Eip75B
ema EMC2B EMC3 EndoA EndoB EndoG ens Eo Eogt Ephrin Ero1L ERp60 esc Esyt2 Ets96B Ets97D Evi5 exd Exn ey fal Fam92 Fancd2 Fancm Fas1
FASN1 Fatp3 fax FBgn0014002 FBgn0025683 FBgn0029082 FBgn0030170 FBgn0033465 FBgn0035987 FBgn0037636 FBgn0038035 FBgn0038421 FBgn0039177 FBgn0039959 FBgn0058178 FBgn0082953 FBgn0259234 FBgn0259700 FBgn0259704 FBgn0259705 FBgn0260388 FBgn0261014 FBgn0265180 FBgn0265191 FBgn0265193
FBgn0265434 FBgn0267727 fbl fdl FeCH feo Fer1 Fer3 fest Fib Fim fipi fiz Fkbp59 fl(2)d for Fpps fray FRG1 frj Frl frtz fs(1)h fs(1)M3 fs(1)N
fsd ftz-f1 Fuca fusl g G9a Gabat Gale galectin Galphai Galphaq Galphas GatB gbb Gbeta76C gcl Gclc Gclm GCS1 GCS2alpha GCS2beta Gdap2 Gdi Gem3 geminin
Gga Gip Girdin GLaz GlcAT-S GlcT GlnRS Glo1 GLS Glyat Glyp Gnf1 Gnptab gny goe gol Gp150 Gp93 Gpat4 Gprk1 Gprk2 grh Grip91 grk GrlHz
grnd grsm Gs1 Gsc GstD11 GstE1 GstE10 GstE11 GstO3 GstT3 gudu Gug gukh gus GXIVsPLA2 Gyc76C Gycbeta100B H2.0 Hacd2 Hacl Hcf HDAC1 Hecw Helz heph
her HERC2 Hers Hgsnat Hibch Hipk His1:CG33801 His3.3B HisRS Hmgcr HmgZ Hml Hmt-1 Hmt4-20 Hn Hnf4 Ho HP1D3csd HP5 hpo hppy Hrs Hs6st Hsc20 Hsc70-3
Hsc70-5 Hsp23 Hsp68 Hsp70Bbb HSPC300 htk hts htt hyd Ibf1 Ibf2 icln Icmt ics Idgf5 IFT52 IKKepsilon IleRS-m Ilp5 IM18 Imp inc Indy Ing3 InR
IntS12 Inx5 iPLA2-VIA Ipo9 Ir60b Ir68b Irk3 jagn Jarid2 jb jet Jhbp4 Jheh2 jigr1 jing JMJD4 Jon25Bi Jon65Ai Jon65Aii jp Jra jumu kappaTry Kcmf1 Kdm3
Keap1 kek4 Khc Khc-73 kipf kirre kis klar Klc Klp98A kn krimp KrT95D krz kst kud kug kuk Kul l(1)G0004 l(1)G0289 l(2)k09022 l(2)SH0834 l(3)72Dp l(3)psg2
Lac lace Lamp1 Lamtor2 LanB1 LanB2 Lap1 lark Larp4B Lasp lds lectin-22C lectin-28C Lectin-galC1 Lerp Letm1 lft Lim1 lin lin-28 Lis-1 Lk6 lncRNA:CR32582 lncRNA:CR33963 lncRNA:CR40172
lncRNA:CR41257 lncRNA:CR42646 lncRNA:CR42657 lncRNA:CR42861 lncRNA:CR43130 lncRNA:CR43144 lncRNA:CR43148 lncRNA:CR43358 lncRNA:CR43461 lncRNA:CR43654 lncRNA:CR43686 lncRNA:CR43718 lncRNA:CR43807 lncRNA:CR43857 lncRNA:CR43881 lncRNA:CR43900 lncRNA:CR43911 lncRNA:CR43958 lncRNA:CR44042 lncRNA:CR44127 lncRNA:CR44279 lncRNA:CR44284 lncRNA:CR44292 lncRNA:CR44302 lncRNA:CR44315
lncRNA:CR44410 lncRNA:CR44415 lncRNA:CR44458 lncRNA:CR44503 lncRNA:CR44610 lncRNA:CR44662 lncRNA:CR44679 lncRNA:CR44712 lncRNA:CR44715 lncRNA:CR44726 lncRNA:CR44749 lncRNA:CR44779 lncRNA:CR44782 lncRNA:CR44805 lncRNA:CR44831 lncRNA:CR44833 lncRNA:CR44895 lncRNA:CR44923 lncRNA:CR44966 lncRNA:CR44974 lncRNA:CR44986 lncRNA:CR45128 lncRNA:CR45181 lncRNA:CR45187 lncRNA:CR45215
lncRNA:CR45221 lncRNA:CR45277 lncRNA:CR45284 lncRNA:CR45311 lncRNA:CR45321 lncRNA:CR45339 lncRNA:CR45340 lncRNA:CR45359 lncRNA:CR45369 lncRNA:CR45421 lncRNA:CR45465 lncRNA:CR45473 lncRNA:CR45474 lncRNA:CR45540 lncRNA:CR45583 lncRNA:CR45699 lncRNA:CR45717 lncRNA:CR45866 lncRNA:CR45937 lncRNA:CR45939 lncRNA:CR45972 lncRNA:CR46086 lncRNA:CR46210 lncRNA:CR46258 lncRNA:Hsromega
lncRNA:roX1 lncRNA:yar Lnk Lnpk lobo loco loqs lost lqf Lrch Lsm10 LSm7 lsn Lsp1alpha Lsp2 lt LTV1 lwr LysRS Maf1 Magi mam Mapmodulin Marcal1 Mat1
mbo Mbs Mcm7 Mco4 MCU mdy MED10 MED14 MED25 MED31 mEFTs Megf8 mei-P22 mei-S332 mei-W68 melt Meltrin Membrin Men-b MESK2 MESR6 MetRS MetRS-m Mettl3 mew
Mfe2 mfr mfrn MFS3 Mgat1 Mgat2 mge Mgstl Mhcl mib1 Mic26-27 mIF2 mip120 Mipp1 mir-303 mir-34 mir-4949 mir-4981 mir-4985 mir-9374 mir-9384 mir-954 mir-982 mir-986 mir-iab-8
Mkrn1 mld mms4 mnb MnM Mob4 mod mod(mdg4) modSP Moe Mp Mpcp2 Mps1 mrj Mrp4 mRpL1 mRpL12 mRpL13 mRpL20 mRpL33 mRpL34 mRpL40 mRpL47 mRpL49 mRpL50
mRpL54 mRpL9 mRpS11 mRpS23 mRpS29 mRpS30 mRpS6 msd5 msi mtd MTF-1 mthl3 mthl9 Mtp Mtpalpha mts mtSSB mud Mul1 Mur11Da Mur82C mus301 muskelin Mvd Mybbp1A
Myd88 Myo31DF Myo61F MYPT-75D mys N Naa20B Naa40 Nacalpha NaCP60E Nadk1a Nadk1b nahoda nan NANS NaPi-III NAT1 Nazo nbs NC2alpha ND-15 ND-20 ND-39 ND-49 ND-ACP
ND-AGGG ND-B8 Neb-cGP Nedd8 nej Nemp nemy Neos Nepl4 Nepl8 net NFAT Nhe2 Nhe3 NHP2 NijB NKAIN NLaz Nle nod nolo nonA nonA-l Nop10 norpA
Nost Not10 Np Npc2b Nprl3 Nrd1 nrv2 Ns1 NSD Nse1 Ntf-2r Nthl1 NUCB1 nudC nuf Nufip Nup205 nwk nxf4 Oat Oatp30B obe Obp56b Obp99b obst-A
Ogdh olf413 Oli Opa1 opm Or59a Or67b Or71a Or9a Orai Orc4 Orcokinin Oscillin Oseg5 Osi2 ova ovo OXA1L p23 p47 P5cr-2 Paf-AHalpha Paip2 pall pan
PAN2 PAN3 Panx Papss par-1 Pax Pc pcx PDCD-5 Pde11 Pde6 pdgy PDZ-GEF pes Pex13 Pex2 Pez Pfdn4 Pfdn5 Pgam5 Pgant1 Pgant4 Pgi Pglym78 Pgm2a
PGRP-LA PGRP-SC2 PGRP-SD Phae2 Phb2 PhKgamma Pi3K68D Pi4KIIalpha pico PIG-B PIG-M PIG-T PIG-Wa PIG-X PIP4K pippin Pits pix pk Pka-C3 pkaap Pkn Pldn Plp PMCA
Pmm2 PMP34 Pms2 Pngl Pnn PNPase Poc1 PolI Polr1B Polr1E Polr1H Pomp pon Pp1-87B Pp1alpha-96A Pp2A-29B Pp2B-14D ppk5 Ppox PpV prage PRAS40 Prat pre-mod(mdg4)-B pre-mod(mdg4)-G
pre-mod(mdg4)-H pre-mod(mdg4)-I pre-mod(mdg4)-J pre-mod(mdg4)-K pre-mod(mdg4)-L pre-mod(mdg4)-P pre-mod(mdg4)-T pre-mod(mdg4)-Z prel primo-1 Prip Prosalpha5 Prosap Prosbeta1 Prp6 Prtl99C Prx2 Prx4 psq Ptp4E Ptp52F Ptpmeg Ptpmeg2 puc pug
Pur-alpha Pus10 Pus7 Pvf1 Pvr pzg QIL1 r r-l Rab18 Rab19 Rab2 Rab26 Rab30 Rab32 RabGGTa Rack1 Rad23 rad50 Raf RAF2 RagC-D Rala RalGPS RanBP3
raskol raw Rbcn-3B Rca1 Rcd-1 rdgBbeta Reck ref(2)P Reg-2 Regnase-1 regucalcin Remo Reph retm RfC3 RfC4 Rfk rg rgr rha Rhau rho-6 rho-7 RhoGAP100F RhoGAP15B
RhoGAP19D RhoGAP54D RhoGAP93B RhoGEF3 ric8a rictor Rif1 Rim2 RIOK2 rl Rlip Rm62 Rme-8 RN-tre Rnf11 Rnf146 RNF220 ro robo1 Roe1 roq RpL10 RpL13A RpL17 RpL18
RpL22 RpL23 RpL24-like RpL27A RpL29 RpL3 RpL30 RpL34a RpL35 RpL36 RpL36A RpL37A RpL41 RpL7A RpLP1 Rpn10 Rpn6 Rpn9 Rpp14a Rpp30 RpS10a RpS11 RpS13 RpS14a RpS15
RpS15Ab RpS17 RpS2 RpS21 RpS23 RpS24 RpS28a RpS29 RpS3 RpS4 RpS7 RpS9 Rpt2 Rpt5 Rpt6 Rpt6R Rrp42 Rrp47 Rrp5 Rs1 Rsbp15 Rsph3 RtcB Rtnl1 rtv
Rubicon rumi RyR S6KL sac Saf-B sals Sap-r Sap30 Sar1 Saysd1 Sbp2 scaf SCaMC sced Scm Scp1 scramb1 ScsbetaA sd sdt sea Sec20 Sec71 Secp43
Sem1 Septin1 Septin2 Septin4 Serinc Set2 Setx Sf3b1 Sf3b5 Sfxn2 Sgf29 sgg sgll Sgs3 Sgt Sgt1 Shab shg Shmt shn shot Shrm side-II side-VII Sik3
sim simj Sin3A sip3 Sirup SkpA SkpB sktl sky sl slo SLO2 slpr slx1 smash SMC1 SmE smg Smg5 Smg6 Smyd4-4 Snap24 sncRNA:128 sncRNA:641 SNF4Agamma
snoRNA:185 snoRNA:229 snoRNA:2R:9445205 snoRNA:2R:9445410 snoRNA:gcl-a snoRNA:Me18S-C1096 snoRNA:Me28S-A2113 snoRNA:Me28S-G3081a snoRNA:Me28S-G3253 snoRNA:Me28S-G3255a snoRNA:Me28S-U2134a snoRNA:Me28S-U2134b snoRNA:Or-aca4 snoRNA:Or-aca5 snoRNA:Psi18S-1275 snoRNA:Psi18S-176 snoRNA:Psi18S-996 snoRNA:Psi28S-1153 snoRNA:Psi28S-1232 snoRNA:Psi28S-2648 snoRNA:Psi28S-2949 snoRNA:Psi28S-3342 Snp snRNA:U1:95Ca snRNA:U2:34ABb
snRNA:U2:34ABc snRNA:U4:39B snRNA:U5:34A snRNA:U6:96Ac snRNP-U1-70K snRNP-U1-C Snx3 Socs16D Socs36E solo Sos sowah Sox102F sp3 Spase25 Spc25 spd-2 Spec2 spen Spf30 spg spir spirit Spn spn-A
Spn28Db Spn77Bb SPoCk SppL Spt-I Spt20 spz6 Src64B SREBP Srp68 Srp72 Srr Srx st St1 Stat92E stc ste24a step stil Stip1 stj stl stmA Stoml2
Su(dx) Su(fu) Su(P) sub Sur-8 sut3 Svil sw sws sxc Sxl Syb Syn2 Syx16 T48 tacc Taf1 Taf11 Taf12 TAF1C-like Tailor Tak1 tant Task6 Tasp1
tau Tb Tbc1d15-17 Tbce Tdg tej Tektin-C Tep3 TfIIA-S TfIIEalpha TfIIS Tg Tgi tgo THADA Tif-IA Tim17b1 timeout tinc Tis11 tko Tlk Tm1 TM4SF Tmem131
Tmem214 Tmf Tmhs Tmtc2 toc Tom20 Tom40 Tomosyn Top1 Top2 tow Tpc1 Tpi Tpst trbd Treh Trf2 Trf4-1 trio Trissin Trmt61 tRNA:Ala-CGC-1-2 tRNA:Ala-CGC-1-3 tRNA:Arg-ACG-1-2 tRNA:Arg-ACG-1-3
tRNA:Arg-CCT-1-3 tRNA:CR32123:Psi tRNA:His-GTG-1-2 tRNA:His-GTG-1-3 tRNA:iMet-CAT-1-4 tRNA:iMet-CAT-1-5 tRNA:Leu-CAA-2-3 tRNA:Pro-CGG-2-3 tRNA:Pro-TGG-1-5 tRNA:Ser-TGA-1-1 tRNA:Ser-TGA-2-1 tRNA:Thr-AGT-1-2 tRNA:Thr-AGT-1-4 tRNA:Thr-AGT-2-1 tRNA:Thr-CGT-1-2 tRNA:Thr-CGT-1-3 tRNA:Trp-CCA-2-6 tRNA:Val-CAC-1-1 Trpgamma Trpm TrpRS trx Trx2 Try29F Tsc1
Tsf2 Tsp39D Tsp42Ed Tsp42Ee Tsp66E Tsp96F tsu tub tud tun tw twit twz tyn tzn U2af38 Uba1 Ubc4 Ubc6 UbcE2H Uch Uch-L5 Uev1A Ufc1 Ufd1
Ufl1 Ugt303B2 Ugt316A1 Ugt36F1 Ugt50B3 Uhg1 Uhg4 UK114 Ulp1 Unc-115a unc-119 unc-5 Unc-76 und Unr upSET UQCR-14 UQCR-C2 UQCR-Q uri Use1 ush Usp12-46 Usp2 Utx
uzip Vap33 vari vas Vav velo VepD Vha100-4 Vha55 VhaAC39-2 VhaAC45 VhaM9.7-a VhaM9.7-c viaf vls Vm32E Vmat Vps16A Vps20 Vps26 Vps35 Vps45 Vrp1 Vsp37A vtd
wake wap wapl WASp waw Wdr62 Wee1 wgn Wnk wus Xbp1 Xpac Xport-A Xport-B yki YL-1 YME1L Yod1 Yp3 yrt ytr z ZC3H3 Zcchc7 Zip102B
Zip89B Zip99C Ziz Zmynd8 ZnT77C Zw
